Gene set: ribonucleoside-diphosphate reductase complex
Species: Homo sapiens
Database: Harmonizome dataset COMPARTMENTS Text-mining Protein Localization Evidence Scores
Description: An enzyme complex composed of 2-4 or more subunits, which usually contains nonheme iron and requires ATP for catalysis. Catalyzes the formation of 2'-deoxyribonucleoside diphosphate from ribonucleoside diphosphate, using either thioredoxin disulfide or glutaredoxin disulfide as an acceptor. (Gene Ontology, GO_0005971)
Set type: cellular component
Association: protein-cellular component associations from automated text-mining of biomedical literature
Measurement: association by text-mining

Genes (40):
GLRXP3, RRM1, RRM2, TXN, RRM2B, DOHH, OASL, HRNR, MSRA, GRHPR, GLRX, CIAPIN1, NARS1, DCTD, BLVRB, ATR, DTYMK, DECR1, GSTM1, HDAC8, TYMS, NDUFAB1, PRDX5, ADO, H1-5,
ATP6AP2, GSR, TENT4A, TNFRSF11A, EIF5A, TXNRD1, PATZ1, RBSN, MTR, MDH2, MDH1, DHRS4, EMP2, NQO1, MMUT
